Organism: Danio rerio
Source: FishEnrichr library GO Biological Process GeneRIF Predicted zscore
Set type: genes predicted for the term from their co-expression with genes already linked to it

Genes (76):
- aicda (activation induced cytidine deaminase)
- appb (amyloid beta precursor protein b)
- asic1a (acid sensing ion channel subunit 1a)
- asic2 (acid sensing ion channel subunit 2)
- atp6v1aa (ATPase H+ transporting V1 subunit Aa)
- atp6v1b2b (ATPase H+ transporting V1 subunit B2b)
- atp6v1h (ATPase H+ transporting V1 subunit H)
- camk1gb (calcium/calmodulin dependent protein kinase IGb)
- cc2d2a (coiled-coil and C2 domain containing 2A)
- celf2 (cugbp, Elav-like family member 2)
- clstn1 (calsyntenin 1)
- cpap (centrosome assembly and centriole elongation protein)
- ctnnb1 (catenin beta 1)
- elmo1 (engulfment and cell motility 1 (ced-12 homolog, C. elegans))
- fat3a (FAT atypical cadherin 3a)
- flot1a (flotillin 1a)
- fscn1a (fascin actin-bundling protein 1a)
- gbp4 (guanylate binding protein 4)
- gja9b (gap junction protein alpha 9b)
- gpr151 (G protein-coupled receptor 151)
- hcfc1b (host cell factor C1b)
- homer1b (homer scaffold protein 1b)
- hs2st1a (heparan sulfate 2-O-sulfotransferase 1a)
- hsp70.3 (heat shock cognate 70-kd protein, tandem duplicate 3)
- hsp90aa1.2 (heat shock protein 90 alpha family class A member 1, tandem duplicate 2)
- ifng1r (interferon gamma related)
- ift54 (intraflagellar transport 54)
- irx1b (iroquois homeobox 1b)
- irx3b (iroquois homeobox 3b)
- islr2 (immunoglobulin superfamily containing leucine rich repeat 2)
- kctd12.1 (potassium channel tetramerization domain containing 12, tandem duplicate 1)
- kif1b (kinesin family member 1B)
- kif5aa (kinesin family member 5A, a)
- klf7a (KLF transcription factor 7a)
- kras (KRas proto-oncogene, GTPase)
- lhx2b (LIM homeobox 2b)
- lhx9 (LIM homeobox 9)
- lnx1 (ligand of numb-protein X 1)
- mapk8b (mitogen-activated protein kinase 8b)
- mpi (mannose phosphate isomerase)
- msi2b (musashi RNA-binding protein 2b)
- npas4a (neuronal PAS domain protein 4a)
- nr4a3 (nuclear receptor subfamily 4, group A, member 3)
- nr5a1a (nuclear receptor subfamily 5, group A, member 1a)
- nsfa (N-ethylmaleimide-sensitive factor a)
- nsmfb (NMDA receptor synaptonuclear signaling and neuronal migration factor b)
- ntrk2b (neurotrophic tyrosine kinase, receptor, type 2b)
- olfm1b (olfactomedin 1b)
- pcdh15a (protocadherin-related 15a)
- pcdh19 (protocadherin 19)
- per2 (period circadian clock 2)
- plxna3 (plexin A3)
- pomk (protein O-mannose kinase)
- pou4f2 (POU class 4 homeobox 2)
- prickle2b (prickle homolog 2b)
- prox1a (prospero homeobox 1a)
- pth4 (parathyroid hormone 4)
- raf1a (Raf-1 proto-oncogene, serine/threonine kinase a)
- robo3 (roundabout, axon guidance receptor, homolog 3 (Drosophila))
- scube1 (signal peptide, CUB domain, EGF-like 1)
- sema6a (sema domain, transmembrane domain (TM), and cytoplasmic domain, (semaphorin) 6A)
- sim1a (SIM bHLH transcription factor 1a)
- slc4a1b (solute carrier family 4 member 1b (Diego blood group))
- slit1a (slit homolog 1a (Drosophila))
- slit2 (slit homolog 2 (Drosophila))
- sox6 (SRY-box transcription factor 6)
- spon1b (spondin 1b)
- stmn4 (stathmin-like 4)
- sulf2b (sulfatase 2b)
- tcf7l2 (transcription factor 7 like 2)
- tefa (TEF transcription factor, PAR bZIP family member a)
- tgfbi (transforming growth factor, beta-induced)
- vcla (vinculin a)
- zic2a (zic family member 2 (odd-paired homolog, Drosophila), a)
- zic3 (zic family member 3 heterotaxy 1 (odd-paired homolog, Drosophila))
- znfl1 (zinc finger-like gene 1)

Gene list: regulation of synaptic activity (GO:0060025)
